Organism: Aspergillus nidulans FGSC A4
Source: Gene Ontology annotations
Aspect: cellular component
Evidence codes: IBA biological aspect of ancestor; IEA electronic annotation

Genes annotated directly (2):
- ANIA_00834: part of, IBA
- ANIA_01442: part of, IBA; IEA

GO term: Sec62/Sec63 complex
A protein complex involved in the posttranslational targeting of proteins to the ER. In yeast, it is a tetrameric complex consisting of Sec62p, Sec63p, Sec71p and Sec72p.
Identifier: GO:0031207
Synonyms: ER protein translocation subcomplex; Sec62/63 complex
Parent terms: is a membrane protein complex; is a endoplasmic reticulum protein-containing complex; part of endoplasmic reticulum Sec complex
